Organism: Homo sapiens
Source: GenCC gene-disease validity submissions

Genes (1):
- PHIP (PHIP subunit of CUL4-Ring ligase complex): definitive (autosomal dominant, ClinGen) PMID:29209020 PMID:31167805; strong (autosomal dominant, Labcorp Genetics (formerly Invitae)) PMID:23033978 PMID:26350204; supportive (autosomal dominant, Orphanet) PMID:29209020; definitive (autosomal dominant, G2P) PMID:23033978 PMID:29209020; 1 more

Disease: PHIP-related behavioral problems-intellectual disability-obesity-dysmorphic features syndrome
Identifier: MONDO:0035133
